Set: vps52
Species: Homo sapiens
Database: Harmonizome dataset GeneRIF Biological Term Annotations
Description: vacuolar protein sorting 52 homolog (S. cerevisiae). This gene encodes a protein that is similar to the yeast suppressor of actin mutations 2 gene. The yeast protein forms a subunit of the tetrameric Golgi-associated retrograde protein complex that is involved in vesicle trafficking from from both early and late endosomes, back to the trans-Golgi network. This gene is located on chromosome 6 in a head-to-head orientation with the gene encoding ribosomal protein S18. Alternative splicing results in multiple transcript variants. [provided by RefSeq, Jan 2014] (NCBI Entrez Gene Database, 6293)
Set type: biological term
Association: gene-biological term associations from literature-supported statements describing functions of genes
Measurement: association by literature curation

Genes (3):
- VPS53 (VPS53 subunit of GARP complex)
- VPS52 (VPS52 subunit of GARP complex)
- VPS54 (VPS54 subunit of GARP complex)
